Disease: endometrial disease
Species: Caenorhabditis elegans
Database: Alliance of Genome Resources disease annotations
Description: A uterine disease that is located in the endometrium.
Identifier: DOID:1005
Synonyms: endometrial diseases
Parent terms: is a uterine disease
Child terms with annotated genes: endometrial hyperplasia (12); endometritis (1); Endometrial Neoplasms (118)
Evidence codes: IEA electronic annotation

Associated genes (32):
- age-1 (Phosphatidylinositol 3-kinase age-1): marker via orthology, IEA based on PIK3CB (Hsa)
- C36B7.2 (Protein kinase domain-containing protein): marker via orthology, IEA based on CDK2 (Hsa)
- cdk-4 (Cyclin-dependent kinase 4 homolog): marker via orthology, IEA based on CDK4 (Hsa)
- ced-9 (Apoptosis regulator ced-9): marker via orthology, IEA based on BCL2 (Hsa)
- cki-1 (Cyclin-dependent kinase inhibitor 1): marker via orthology, IEA based on CDKN1B (Hsa)
- cki-2 (Cyclin-dependent kinase inhibitor domain-containing protein): implicated via orthology, IEA based on CDKN1A (Hsa) | marker via orthology, IEA based on CDKN1A (Hsa), CDKN1B (Hsa)
- cri-2 (Putative metalloproteinase inhibitor tag-225): marker via orthology, IEA based on TIMP3 (Hsa)
- cyd-1 (G1/S-specific cyclin-D): marker via orthology, IEA based on CCND1 (Hsa)
- daf-18 (Phosphatidylinositol 3,4,5-trisphosphate 3-phosphatase and dual-specificity protein phosphatase daf-18): implicated via orthology, IEA based on PTEN (Hsa) | marker via orthology, IEA based on PTEN (Hsa)
- egl-15 (Myoblast growth factor receptor egl-15;receptor protein-tyrosine kinase): implicated via orthology, IEA based on FGFR2 (Hsa)
- F11E6.8 (Protein kinase domain-containing protein;Serine-threonine/tyrosine-protein kinase catalytic domain-containing protein): implicated via orthology, IEA based on Met (Rno)
- F49B2.6 (Aminopeptidase): marker via orthology, IEA based on LNPEP (Hsa)
- gsk-3 (Glycogen synthase kinase-3): implicated via orthology, IEA based on GSK3B (Hsa)
- hda-1 (Histone deacetylase 1): marker via orthology, IEA based on HDAC1 (Hsa), HDAC2 (Hsa)
- hda-3 (Histone deacetylase): marker via orthology, IEA based on HDAC1 (Hsa), HDAC2 (Hsa)
- hmp-1 (Alpha-catenin-like protein hmp-1;Vinculin): marker via orthology, IEA based on CTNNA1 (Hsa)
- hmp-2 (Armadillo/beta-catenin-like repeat protein;Beta-catenin-like protein hmp-2): marker via orthology, IEA based on CTNNB1 (Hsa)
- let-23 (Receptor tyrosine-protein kinase let-23;receptor protein-tyrosine kinase): marker via orthology, IEA based on ERBB2 (Hsa); IEA based on ERBB3 (Hsa), ERBB4 (Hsa) | implicated via orthology, IEA based on ERBB2 (Hsa)
- let-60 (Ras protein let-60): implicated via orthology, IEA based on KRAS (Hsa)
- mpk-1 (Mitogen-activated protein kinase mpk-1): implicated via orthology, IEA based on MAPK3 (Hsa)
- msh-2 (DNA mismatch repair proteins mutS family domain-containing protein): marker via orthology, IEA based on MSH2 (Hsa)
- phb-1 (Mitochondrial prohibitin complex protein 1): marker via orthology, IEA based on PHB1 (Hsa)
- rme-2 (EGF-like domain-containing protein): marker via orthology, IEA based on EGF (Hsa)
- skpt-1 (F-box domain-containing protein): marker via orthology, IEA based on SKP2 (Hsa)
- ssu-1 (Sulfotransferase ssu-1): implicated via orthology, IEA based on SULT1A1 (Hsa)
- sta-1 (Signal transducer and activator of transcription 1): marker via orthology, IEA based on STAT3 (Hsa)
- trt-1 (Telomerase reverse transcriptase): marker via orthology, IEA based on TERT (Hsa)
- ver-1 (Protein ver-1): marker via orthology, IEA based on KDR (Hsa); IEA based on FLT1 (Hsa); IEA based on FLT1 (Hsa), KDR (Hsa)
- ver-3 (Tyrosine-protein kinase receptor ver-3): marker via orthology, IEA based on FLT1 (Hsa), KDR (Hsa); IEA based on KDR (Hsa); IEA based on FLT1 (Hsa)
- ver-4 (Tyrosine-protein kinase receptor ver-4): marker via orthology, IEA based on FLT1 (Hsa); IEA based on KDR (Hsa); IEA based on FLT1 (Hsa), KDR (Hsa)
- xpd-1 (General transcription and DNA repair factor IIH helicase subunit XPD): implicated via orthology, IEA based on ERCC2 (Hsa)
- zmp-5 (Peptidase metallopeptidase domain-containing protein): marker via orthology, IEA based on MMP2 (Hsa)

Further genes annotated to more specific terms (98):
- aap-1 (SH2 domain-containing protein)
- air-2 (Aurora/IPL1-related protein kinase 2)
- akt-1 (Serine/threonine-protein kinase akt-1)
- akt-2 (Serine/threonine-protein kinase akt-2)
- apr-1 (Adenomatous polyposis coli protein;Adenomatous polyposis coli protein-related protein 1)
- atm-1 (Serine/threonine-protein kinase ATM)
- bag-1 (BAG family molecular chaperone regulator 1)
- bir-1 (Chromosomal passenger complex protein bir-1)
- bir-2 (Baculoviral IAP repeat-containing protein bir-2)
- C54G4.4 (Sushi, von Willebrand factor type A, EGF and pentraxin domain-containing protein 1)
- cah-5 (Putative carbonic anhydrase 5)
- ccm-3 (Programmed cell death protein 10 homolog)
- cdc-25.1 (M-phase inducer phosphatase cdc-25.1)
- cdc-25.2 (M-phase inducer phosphatase;M-phase inducer phosphatase cdc-25.2)
- cdc-25.3 (M-phase inducer phosphatase cdc-25.3)
- cdc-25.4 (M-phase inducer phosphatase)
- ced-3 (Cell death protein 3 subunit p17)
- ceh-24 (Homeobox protein ceh-24)
- chil-11 (GH18 domain-containing protein)
- chil-13 (GH18 domain-containing protein)
- chil-15 (GH18 domain-containing protein)
- chil-17 (GH18 domain-containing protein)
- chil-18 (GH18 domain-containing protein)
- chil-2 (GH18 domain-containing protein)
- chil-23 (GH18 domain-containing protein)
- chil-24 (GH18 domain-containing protein)
- chil-8 (GH18 domain-containing protein)
- chk-2 (Serine/threonine-protein kinase chk-2)
- chkr-2 (non-specific serine/threonine protein kinase)
- cht-1 (putative endochitinase)
- coh-1 (Rad21/Rec8-like protein C-terminal eukaryotic domain-containing protein;Rad21_Rec8 domain-containing protein)
- cua-1 (P-type Cu(+) transporter)
- cwn-1 (Protein Wnt-1)
- cwn-2 (Protein Wnt-2)
- cyb-1 (G2/mitotic-specific cyclin-B1)
- cyb-2.1 (G2/mitotic-specific cyclin-B)
- cyb-2.2 (Cyclin N-terminal domain-containing protein)
- cye-1 (G1/S-specific cyclin-E)
- cyp-29A4 (Cytochrome P450)
- daf-16 (Forkhead box protein O)
- dbl-1 (Protein dbl-1)
- eftu-2 (Tr-type G domain-containing protein)
- enol-1 (Enolase)
- exo-3 (DNA-(apurinic or apyrimidinic site) endonuclease;exodeoxyribonuclease III)
- F59F5.3 (Protein kinase domain-containing protein)
- ftt-2 (14-3-3 domain-containing protein;14-3-3-like protein 2)
- gei-8 (Nuclear receptor corepressor 1)
- glp-1 (glp-1/Notch intracellular domain)
- gpx-3 (Glutathione peroxidase 3)
- gpx-4 (Glutathione peroxidase)
- gpx-5 (Glutathione peroxidase)
- hda-2 (Putative histone deacetylase 2)
- jun-1 (BZIP domain-containing protein;Transcription factor jun-1)
- K03B8.6 (uncharacterized protein)
- kin-32 (Inactive tyrosine-protein kinase kin-32)
- let-526 (ARID domain-containing protein)
- let-756 (Protein let-756)
- lin-12 (lin-12/Notch intracellular domain)
- lin-45 (Raf homolog serine/threonine-protein kinase)
- mcm-4 (DNA replication licensing factor mcm-4)
- mlh-1 (DNA mismatch repair protein S5 domain-containing protein)
- mre-11 (Double-strand break repair protein mre-11)
- msh-6 (DNA mismatch repair protein)
- ost-1 (Kazal-like domain-containing protein;SPARC)
- par-4 (Serine/threonine-protein kinase par-4)
- par-5 (14-3-3 domain-containing protein;14-3-3-like protein 1)
- pgm-1 (phosphoglucomutase (alpha-D-glucose-1,6-bisphosphate-dependent))
- pkc-2 (Protein kinase C;Protein kinase C-like 2)
- plr-1 (putative E3 ubiquitin-protein ligase plr-1)
- pold-1 (DNA polymerase delta catalytic subunit)
- pole-1 (DNA polymerase epsilon catalytic subunit)
- rnr-2 (Ribonucleoside-diphosphate reductase small chain)
- rnt-1 (Runt-related transcription factor rnt-1)
- rsf-1 (Ras association domain-containing protein 1 homolog)
- scc-1 (Sister chromatid cohesion protein 1)
- sem-5 (Sex muscle abnormal protein 5)
- sftb-1 (Splicing factor 3B subunit 1 domain-containing protein)
- sma-2 (Dwarfin sma-2;MH2 domain-containing protein)
- sma-4 (Dwarfin sma-4;MH2 domain-containing protein)
- T15B7.1 (Fibrinogen C-terminal domain-containing protein)
- tag-68 (Mothers against decapentaplegic homolog)
- tes-1 (uncharacterized protein)
- timp-1 (NTR domain-containing protein)
- tsg-101 (Tumor susceptibility gene 101 protein)
- tsp-5 (Tetraspanin)
- tsp-6 (Tetraspanin)
- tsp-8 (Tetraspanin)
- ugt-37 (glucuronosyltransferase)
- ugt-39 (glucuronosyltransferase)
- ugt-40 (glucuronosyltransferase)
- ugt-41 (glucuronosyltransferase)
- ugt-42 (glucuronosyltransferase)
- ugt-52 (glucuronosyltransferase)
- ugt-61 (UDP-glucuronosyltransferase)
- ugt-62 (UDP-glucuronosyltransferase)
- unc-16 (JNK-interacting protein)
- ZK154.4 (uncharacterized protein)
- zmp-6 (Peptidase metallopeptidase domain-containing protein)
